Organism: Homo sapiens
Source: MSigDB 2026.2.Hs, GO cellular component

Members (131):
- GRK4 (G protein-coupled receptor kinase 4)
- CCDC66 (coiled-coil domain containing 66)
- GUCY2F (guanylate cyclase 2F, retinal)
- TBCC (tubulin folding cofactor C)
- CETN3 (centrin 3)
- SPTBN5 (spectrin beta, non-erythrocytic 5)
- RHO (rhodopsin)
- ARL3 (ARF like GTPase 3)
- TOPORS (TOP1 binding arginine/serine rich protein, E3 ubiquitin ligase)
- INHA (inhibin subunit alpha)
- CETN2 (centrin 2)
- TTC8 (tetratricopeptide repeat domain 8)
- MYO3B (myosin IIIB)
- MAP1A (microtubule associated protein 1A)
- RPGRIP1L (RPGRIP1 like)
- ARR3 (arrestin 3)
- GNAT3 (G protein subunit alpha transducin 3)
- MAGI2 (membrane associated guanylate kinase, WW and PDZ domain containing 2)
- GUCA1A (guanylate cyclase activator 1A)
- OPN4 (opsin 4)
- CACNA1F (calcium voltage-gated channel subunit alpha1 F)
- MERTK (MER proto-oncogene, tyrosine kinase)
- PRPH2 (peripherin 2)
- CEP250 (centrosomal protein 250)
- LCA5 (lebercilin LCA5)
- SAXO6 (stabilizer of axonemal microtubules 6)
- GUCY2D (guanylate cyclase 2D, retinal)
- PHLPP2 (PH domain and leucine rich repeat protein phosphatase 2)
- GNGT1 (G protein subunit gamma transducin 1)
- SAG (S-antigen visual arrestin)
- NPHP4 (nephrocystin 4)
- GUCA1B (guanylate cyclase activator 1B)
- PPEF2 (protein phosphatase with EF-hand domain 2)
- SLC24A2 (solute carrier family 24 member 2)
- OPN1SW (opsin 1, short wave sensitive)
- WHRN (whirlin)
- PCDHB13 (protocadherin beta 13)
- RGS9 (regulator of G protein signaling 9)
- GNAT1 (G protein subunit alpha transducin 1)
- GNA11 (G protein subunit alpha 11)
- PDE6H (phosphodiesterase 6H)
- PRCD (photoreceptor disc component)
- CERKL (CERK like autophagy regulator)
- NAPEPLD (N-acyl phosphatidylethanolamine phospholipase D)
- OCRL (OCRL inositol polyphosphate-5-phosphatase)
- MYO7A (myosin VIIA)
- SEPTIN2 (septin 2)
- RPGR (retinitis pigmentosa GTPase regulator)
- CEP290 (centrosomal protein 290)
- SDCCAG8 (SHH signaling and ciliogenesis regulator SDCCAG8)
- PDE6B (phosphodiesterase 6B)
- USH1G (USH1 protein network component sans)
- KIFAP3 (kinesin associated protein 3)
- OPN1LW (opsin 1, long wave sensitive)
- PCDHB15 (protocadherin beta 15)
- OPN1MW3 (opsin 1, medium wave sensitive 3)
- GRK1 (G protein-coupled receptor kinase 1)
- PROM1 (prominin 1)
- STX3 (syntaxin 3)
- FAM161A (FAM161 centrosomal protein A)
- PIP4K2A (phosphatidylinositol-5-phosphate 4-kinase type 2 alpha)
- PDC (phosducin)
- IMPG1 (interphotoreceptor matrix proteoglycan 1)
- GUCA1C (guanylate cyclase activator 1C)
- MYRIP (myosin VIIA and Rab interacting protein)
- TULP1 (TUB like protein 1)
- MAP1B (microtubule associated protein 1B)
- DHRS3 (dehydrogenase/reductase 3)
- HNF1A (HNF1 homeobox A)
- RAB27A (RAB27A, member RAS oncogene family)
- CDHR1 (cadherin related family member 1)
- CNGA1 (cyclic nucleotide gated channel subunit alpha 1)
- IFT140 (intraflagellar transport 140)
- RP1 (RP1 axonemal microtubule associated)
- USH2A (usherin)
- RPGRIP1 (RPGR interacting protein 1)
- RAB37 (RAB37, member RAS oncogene family)
- NXNL1 (nucleoredoxin like 1)
- CFAP410 (cilia and flagella associated protein 410)
- IFT20 (intraflagellar transport 20)
- GNB5 (G protein subunit beta 5)
- LYAR (Ly1 antibody reactive)
- NPHP1 (nephrocystin 1)
- CNGB3 (cyclic nucleotide gated channel subunit beta 3)
- PCDH15 (protocadherin related 15)
- OPN1MW2 (opsin 1, medium wave sensitive 2)
- WDR19 (WD repeat domain 19)
- GNAQ (G protein subunit alpha q)
- PCARE (photoreceptor cilium actin regulator)
- RGS9BP (regulator of G protein signaling 9 binding protein)
- PTGS1 (prostaglandin-endoperoxide synthase 1)
- PDE6C (phosphodiesterase 6C)
- USH1C (USH1 protein network component harmonin)
- IQCB1 (IQ motif containing B1)
- SHANK2 (SH3 and multiple ankyrin repeat domains 2)
- RD3 (RD3 regulator of GUCY2D)
- BSG (basigin (Ok blood group))
- OPN5 (opsin 5)
- RCVRN (recoverin)
- PDE6G (phosphodiesterase 6G)
- CETN1 (centrin 1)
- ROM1 (retinal outer segment membrane protein 1)
- PEX6 (peroxisomal biogenesis factor 6)
- SLC24A4 (solute carrier family 24 member 4)
- PDE6A (phosphodiesterase 6A)
- KIAA1549 (KIAA1549)
- ABCA4 (ATP binding cassette subfamily A member 4)
- GNB1 (G protein subunit beta 1)
- RP1L1 (RP1 like 1)
- ATP1A4 (ATPase Na+/K+ transporting subunit alpha 4)
- CNGA3 (cyclic nucleotide gated channel subunit alpha 3)
- GNAT2 (G protein subunit alpha transducin 2)
- IFT57 (intraflagellar transport 57)
- TSGA10IP (testis specific 10 interacting protein)
- CNGB1 (cyclic nucleotide gated channel subunit beta 1)
- IFT122 (intraflagellar transport 122)
- GRK7 (G protein-coupled receptor kinase 7)
- CIB2 (calcium and integrin binding family member 2)
- OPN1MW (opsin 1, medium wave sensitive)
- SLC24A1 (solute carrier family 24 member 1)
- VCAN (versican)
- MAK (male germ cell associated kinase)
- SPATA7 (spermatogenesis associated 7)
- BBS4 (Bardet-Biedl syndrome 4)
- OPN3 (opsin 3)
- EYS (EGF-like photoreceptor maintenance factor)
- PDE6D (phosphodiesterase 6D)
- GUCA1ANB-GUCA1A (GUCA1ANB-GUCA1A readthrough)
- ANK3 (ankyrin 3)
- IFT52 (intraflagellar transport 52)
- CRB1 (crumbs cell polarity complex component 1)

Gene set: GOCC_PHOTORECEPTOR_CELL_CILIUM
photoreceptor cell cilium
Exact source: GO:0097733
